Joubert syndrome 5
Rattus norvegicus, Alliance of Genome Resources disease annotations

A Joubert syndrome that has material basis in mutation in the CEP290 gene on chromosome 12q21.

Identifier: DOID:0111000
Synonyms: JBTS5
Parent terms: is a Joubert syndrome; is a ocular motility disease; is a kidney disease; is a Muscle Hypotonia
Evidence codes: IEA electronic annotation

Associated genes (1):
- Cep290 (centrosomal protein 290): implicated via orthology, IEA based on CEP290 (Hsa), Cep290 (Mmu)
